microRNA set: GO0060463 lung lobe morphogenesis
Species: Homo sapiens
Database: miEAA, miRWalk GO mature

microRNAs (26):
- hsa-miR-1-3p
- hsa-miR-125a-5p
- hsa-miR-125b-5p
- hsa-miR-130b-3p
- hsa-miR-17-5p
- hsa-miR-186-5p
- hsa-miR-18a-5p
- hsa-miR-199a-5p
- hsa-miR-19a-3p
- hsa-miR-19b-1-5p
- hsa-miR-19b-3p
- hsa-miR-204-5p
- hsa-miR-20a-5p
- hsa-miR-21-5p
- hsa-miR-223-3p
- hsa-miR-26a-5p
- hsa-miR-26b-5p
- hsa-miR-27a-3p
- hsa-miR-302b-3p
- hsa-miR-330-5p
- hsa-miR-335-5p
- hsa-miR-346
- hsa-miR-372-3p
- hsa-miR-590-5p
- hsa-miR-92a-3p
- hsa-miR-93-5p
